Gene set: Abnormal Podocyte Slit Diaphragm Morphology MP:0008060
Species: Mus musculus
Database: Enrichr library MGI Mammalian Phenotype Level 4 2024
Set type: genes associated with a phenotype
Resource: http://www.informatics.jax.org/

Genes (9):
Col4a1 Ddr1 Hprt1 Kirrel1 Magi2 Myo9a Nphs1 Rhpn1 THUMPD3-AS1
